MPI-CDG
Homo sapiens, Orphanet rare diseases and associated genes

MPI-CDG is a form of congenital disorders of N-linked glycosylation, characterized by cyclic vomiting, profound hypoglycemia, failure to thrive, liver fibrosis, gastrointestinal complications (protein-losing enteropathy with hypoalbuminaemia, life-threatening intestinal bleeding of diffuse origin), and thrombotic events (protein C and S deficiency, low anti-thrombin III levels), whereas neurological development and cognitive capacity is usually normal. The clinical course is variable even within families. The disease is caused by loss of function of the gene MPI (15q24.1).

Identifier: ORPHA:79319
Parent terms: is a Disorder of protein N-glycosylation; is a Congenital disorder of glycosylation with intestinal involvement; is a Rare syndromic intellectual disability without multiple congenital anomalies/dysmorphic syndrome; is a Congenital disorder of glycosylation with hepatic involvement

Associated genes (1):
- MPI (mannose phosphate isomerase): disease-causing germline mutation(s), PMID:20301507
